mitogen-activated protein kinase binding
Caenorhabditis elegans, Gene Ontology annotations

Binding to a mitogen-activated protein kinase.

Identifier: GO:0051019
Synonyms: MAP kinase binding; MAPK binding
Parent terms: is a protein kinase binding
Aspect: molecular function
Evidence codes: IBA biological aspect of ancestor; IPI physical interaction

Genes annotated directly (6):
- atf-7 (Transcription factor atf-7): enables, IPI with pmk-1 PMID:20369020
- gck-1 (Germinal center kinase 1;non-specific serine/threonine protein kinase): enables, IPI with mpk-1 PMID:19826475
- mak-1 (MAP kinase-activated protein kinase mak-1): enables, IBA
- mak-2 (MAP kinase-activated protein kinase mak-2): enables, IPI with pmk-3 PMID:19737525; IBA
- ppm-1.D (PPM-type phosphatase domain-containing protein): enables, IBA
- tap-1 (TGF-beta-activated kinase 1 and MAP3K7-binding protein 1): enables, IBA
